TG(20:0/20:2n6/20:5(5Z,8Z,11Z,14Z,17Z))
Homo sapiens, Harmonizome dataset HMDB Metabolites of Enzymes

Link: http://www.hmdb.ca/metabolites/HMDB45941
Set type: metabolite
Association: protein-metabolite associations by manual literature curation
Measurement: association by literature curation

Genes (34):
- APOB (apolipoprotein B)
- DGAT1 (diacylglycerol O-acyltransferase 1)
- P4HB (prolyl 4-hydroxylase subunit beta)
- LIPG (lipase G, endothelial type)
- CPT1B (carnitine palmitoyltransferase 1B)
- MGLL (monoglyceride lipase)
- PNLIP (pancreatic lipase)
- PNPLA3 (patatin like domain 3, 1-acylglycerol-3-phosphate O-acyltransferase)
- PLB1 (phospholipase B1)
- LIPC (lipase C, hepatic type)
- CPT2 (carnitine palmitoyltransferase 2)
- PNLIPRP2 (pancreatic lipase related protein 2 (gene/pseudogene))
- APOE (apolipoprotein E)
- APOA5 (apolipoprotein A5)
- MTTP (microsomal triglyceride transfer protein)
- APOA1 (apolipoprotein A1)
- MOGAT3 (monoacylglycerol O-acyltransferase 3)
- CEL (carboxyl ester lipase)
- PNPLA4 (patatin like domain 4, phospholipase and triacylglycerol lipase)
- APOC3 (apolipoprotein C3)
- CETP (cholesteryl ester transfer protein)
- LPL (lipoprotein lipase)
- PNLIPRP1 (pancreatic lipase related protein 1)
- CD36 (CD36 molecule (CD36 blood group))
- CES1 (carboxylesterase 1)
- APOA4 (apolipoprotein A4)
- LIPA (lipase A, lysosomal acid type)
- CPT1A (carnitine palmitoyltransferase 1A)
- MOGAT2 (monoacylglycerol O-acyltransferase 2)
- MOGAT1 (monoacylglycerol O-acyltransferase 1)
- LIPE (lipase E, hormone sensitive type)
- LIPF (lipase F, gastric type)
- SLC27A1 (solute carrier family 27 member 1)
- DGAT2 (diacylglycerol O-acyltransferase 2)
